GO term: antisense RNA metabolic process
Species: Arabidopsis thaliana
Database: Gene Ontology annotations
Description: The chemical reactions and pathways involving antisense RNA, an RNA molecule complementary in sequence to another RNA or DNA molecule, which, by binding the latter, acts to inhibit its function and/or completion of synthesis.
Identifier: GO:0042868
Synonyms: antisense RNA metabolism
Parent terms: is a RNA metabolic process
Child terms with annotated genes: antisense RNA transcript catabolic process (3)
Aspect: biological process
Evidence codes: IMP mutant phenotype

Genes annotated directly (2):
- CSTF64 (cleavage stimulating factor 64): involved in, IMP PMID:19965720
- CSTF77 (Tetratricopeptide repeat (TPR)-like superfamily protein): involved in, IMP PMID:19965720

Further genes annotated to more specific terms (3):
- AT1G54440 (Polynucleotidyl transferase, ribonuclease H fold protein with HRDC domain-containing protein)
- AT2G32415 (Polynucleotidyl transferase, ribonuclease H fold protein with HRDC domain-containing protein)
- AT5G35910 (Polynucleotidyl transferase, ribonuclease H fold protein with HRDC domain-containing protein)
